# GATA9 (AT4G32890)

Organism: Arabidopsis thaliana
Source: AGRIS AtRegNet

Confirmed direct targets, PMID 25533953 (1):
PGSIP1
